Organism: Mus musculus
Source: TFLink, small-scale evidence

Targets (1):
- Rbpj (recombination signal binding protein for immunoglobulin kappa J region): inferred by curator [TRRUST]; PMID 22279058, 29087512

Transcription factor: Bcl6b (B cell CLL/lymphoma 6, member B)
